middle ear polyps
Mus musculus, Mouse Genome Informatics, Mammalian Phenotype annotations of single-gene genotypes

development of numerous growths that are connected to and protrude from the mucous membrane of the middle ear

Identifier: MP:0030226
Synonyms: middle ear polyposis
Parent terms: is a abnormal middle ear morphology

Genes whose perturbation gives this phenotype (5):
- Enpp1 (ectonucleotide pyrophosphatase/phosphodiesterase 1): Enpp1<asj>/Enpp1<asj> PMID:27959908
- Eya4 (EYA transcriptional coactivator and phosphatase 4): Eya4<tm1Jse>/Eya4<tm1Jse> PMID:18219393
- Fbxo11 (F-box protein 11): Fbxo11<Jf>/Fbxo11<+> PMID:12943368; Fbxo11<Jf>/Fbxo11<+> PMID:20057387
- Mecom (MDS1 and EVI1 complex locus): Mecom<Jbo>/Mecom<+> PMID:20057387
- Tgif1 (TGFB-induced factor homeobox 1): Tgif1<tm1.1Caw>/Tgif1<tm1.1Caw> PMID:23459932
